Gene list: Norovirus Hu/GII-4/CGMH04/2006/TW major viral capsid protein (gene: VP1)
Species: Homo sapiens
Database: Enrichr library Virus-Host PPI P-HIPSTer 2020
Set type: human proteins that interact, or are predicted to interact, with a virus or viral protein
Resource: http://phipster.org/

Genes (55):
GRB2, TRIB3, EP300, GRK2, PIK3R1, HLA-A, YWHAB, MSN, TRIM21, VCAM1, SQSTM1, LILRB2, ITGA4, TARS1, CSNK2A1, KIR3DS1, SUMO2, YWHAZ, STAT1, TERF2, BRCA1, ATM, SUMO1, UBD, LILRB1,
APP, EZR, FN1, ENO1, PSMB9, SFN, EGFR, YWHAQ, ERBB3, ARHGEF4, CTNNB1, HSPA5, UBC, CD8A, B2M, TERF1, AP2A1, CDK2, RELA, YWHAE, ERBB2, THBS1, STAT3, SRC, YWHAG,
NFKB1, LGALS1, PSMB6, YWHAH, NPM1
